Organism: Drosophila melanogaster
Source: FlyEnrichr library GO Biological Process GeneRIF Predicted zscore
Set type: genes predicted for the term from their co-expression with genes already linked to it

Genes (56):
ana1 asp aux Bap170 bin3 Blm BRWD3 Bub1 BubR1 cnk cos Dcr-1 dom east feo Girdin H hang Hira hop hyd Klp10A l(3)mbt mld Mgtor
mud mus101 nej NSD Nup153 Nup214 Nup358 osa Pcl pcm Phf7 Pi3K68D Polr2A polybromo POSH pps Ranbp21 Rbf Rox8 Scm scny scra Smurf snama Su(z)12
TER94 Tlk trr Tsc1 woc yem

Gene list: proteasome localization (GO:0031144)
